Pathway: bupropion degradation
Species: Homo sapiens
Database: Biocyc, Enrichment Map gene sets
Identifier: PWY66-241

Genes (5):
- CYP4X1 (cytochrome P450 family 4 subfamily X member 1)
- CYP2S1 (cytochrome P450 family 2 subfamily S member 1)
- CYP2U1 (cytochrome P450 family 2 subfamily U member 1)
- CYP2B6 (cytochrome P450 family 2 subfamily B member 6)
- CYP2A6 (cytochrome P450 family 2 subfamily A member 6)
